T cell, Lung, Renal adenocarcinoma
Mus musculus, CellMarker 2.0

Cell Ontology: CL:0000084
Papers: Tumor vessel co-option probed by single-cell analysis. Cell reports 2021 (PMID 34133923)
Tissue: Lung
Condition: Renal adenocarcinoma

Marker genes (4):
- Lef1 (lymphoid enhancer binding factor 1): experiment (PMID 34133923)
- Cd3e (CD3 antigen, epsilon polypeptide): experiment (PMID 34133923)
- Cd3g (CD3 antigen, gamma polypeptide): experiment (PMID 34133923)
- Cd3d (CD3 antigen, delta polypeptide): experiment (PMID 34133923)
